Organism: Xenopus laevis
Source: Gene Ontology annotations
Aspect: molecular function
Evidence codes: IPI physical interaction; ISS sequence or structural similarity

Genes annotated directly (6):
- hey1.S: enables, IPI with hes1.L PMID:14648848; IPI with neurod4.L PMID:15531363; IPI with hes2.L PMID:15531363; IPI with hes1.L PMID:15531363; 3 more
- id3.L (inhibitor of DNA binding 3, HLH protein L homeolog): enables, IPI with hes4.L PMID:18721802; IPI with tcf3.L PMID:7619724; IPI with tcf3.L PMID:7734394
- hes2.L: enables, IPI with hey1.S PMID:15531363; IPI with hes2.L PMID:17008450; IPI with hes1.L PMID:17008450
- tcf3.L: enables, IPI with UniProtKB:P15806 PMID:23395635
- hes4.S: enables, IPI with UniProtKB:A1L3K9 PMID:10976052
- hes1.L: enables, IPI with UniProtKB:A1L3K9 PMID:10976052; IPI with hey1.S PMID:14648848; IPI with hey1.S PMID:15531363; IPI with hes2.L PMID:17008450

Genes annotated directly: enables, ISS (5):
- hes1.S
- id3.S (inhibitor of DNA binding 3, HLH protein S homeolog)
- id4.L (inhibitor of DNA binding 4, HLH protein L homeolog)
- id2.S (inhibitor of DNA binding 2 S homeolog)
- id2.L (inhibitor of DNA binding 2 L homeolog)

Further genes annotated to more specific terms (1):
- kdm1a.L (lysine (K)-specific demethylase 1A L homeolog)

GO term: bHLH transcription factor binding
Binding to a basic Helix-Loop-Helix (bHLH) superfamily of transcription factors, important regulatory components in transcriptional networks of many developmental pathways.
Identifier: GO:0043425
Parent terms: is a DNA-binding transcription factor binding
Child terms with annotated genes: MRF binding (1)
